mammary gland epithelium development
Bos taurus, Gene Ontology annotations

The process whose specific outcome is the progression of the mammary gland epithelium over time, from its formation to the mature structure. The mammary gland is a large compound sebaceous gland that in female mammals is modified to secrete milk.

Identifier: GO:0061180
Synonyms: breast epithelium development
Parent terms: is a epithelium development; part of mammary gland development
Child terms with annotated genes: mammary gland epithelial cell proliferation (1); mammary gland duct morphogenesis (1); mammary gland epithelial cell differentiation (5)
Aspect: biological process
Evidence codes: IEA electronic annotation

Genes annotated directly (3):
- WNT2 (Wnt family member 2): involved in, IEA
- WNT4 (Wnt family member 4): involved in, IEA
- WNT7B (Wnt family member 7B): involved in, IEA

Further genes annotated to more specific terms (6):
- FOXB1 (forkhead box B1)
- ID2 (inhibitor of DNA binding 2)
- IRF6 (interferon regulatory factor 6)
- LATS1 (large tumor suppressor kinase 1)
- SCRIB (scribble planar cell polarity protein)
- ZNF703 (zinc finger protein 703)
